Farber's disease
Homo sapiens, Enrichr library Rare Diseases GeneRIF ARCHS4 Predictions

Set type: genes associated with a disease
Resource: https://www.ncbi.nlm.nih.gov/gene/about-generif

Genes (200):
ACP5 ADA2 ADCY7 ADGRE2 ADGRE5 AIF1 ANXA11 AOAH AP5B1 APOBR APOL2 ARAP1 ARHGAP30 ARHGAP4 ARHGDIB ARPC1B ARPC2 ARPC4 ARRB2 ARSA B2M BCL3 BTG1 C3AR1 C5AR1
CALHM2 CAPG CASP4 CCR1 CCR5 CD14 CD300LB CD4 CD53 CD68 CD84 CD86 CDC42SE1 CEBPB CLEC7A CMTM6 CORO7 CREG1 CTSA CTSB CTSD CTSH CTSS CTSZ CXCL16
CYBA CYBB CYTH4 DAZAP2 DEF6 DOK2 DPEP2 EFHD2 EMILIN2 EMP3 EVI2A EVI2B FCER1G FCGR3A FCGRT FERMT3 FGR FMNL1 FTL GBP2 GLIPR1 GLIPR2 GM2A GMFG GMIP
GNS GPSM3 GRN GSTK1 HCK HCLS1 HEXB HK3 HLA-A HLA-B HLA-DMB HLA-DRB1 HLA-E HPS1 IFI30 IFNGR2 IGFLR1 IL10RA IL10RB IL17RA IL32 IL6R IRF1 IRF5 IRF9
ITGAM ITGAX ITM2B KCNQ1 LAMP1 LAPTM5 LCP1 LCP2 LGALS9 LILRA6 LILRB2 LILRB3 LILRB4 LITAF LRRC25 LSP1 LY96 LYN MAN2B1 MFSD1 MGAT1 MOB3C MPEG1 MS4A7 MVP
MYD88 MYO9B NAGK NCF2 NCF4 NCKAP1L NFKBIA NINJ1 NOD2 NPL OAZ1 OSCAR OSTF1 PARVG PIK3R5 PILRA PLA2G7 PLCB2 PLEK PLEKHO2 PPM1M PPP1R15A PPP1R18 PRKCD PSAP
PSTPIP1 PTAFR PTPN6 PTPRE RAB20 RASSF5 RHOG RIN3 RIPK3 RNF19B RPS6KA1 SAMHD1 SCPEP1 SELPLG SH3BGRL3 SIGLEC9 SIRPA SLC15A3 SLC43A2 SLC7A7 SPI1 SQOR STAT6 STX11 STXBP2
SUSD6 TAP1 TAPBPL TBXAS1 TCIRG1 TGFB1 THEMIS2 TLR2 TLR4 TMBIM1 TMEM127 TMEM140 TNFRSF14 TNFRSF1B TNFSF13 TOM1 TPP1 TRADD TYMP TYROBP UNC93B1 VAV1 VSIR WIPF1 ZFP36
